Organism: Xenopus laevis
Source: Alliance of Genome Resources disease annotations
Evidence codes: IEA electronic annotation

Associated genes (2):
- gata6.L (GATA binding protein 6 L homeolog): implicated via orthology, IEA based on GATA6 (Hsa)
- gata6.S (GATA binding protein 6 S homeolog): implicated via orthology, IEA based on GATA6 (Hsa)

Disease: atrial heart septal defect 9
An atrial heart septal defect that has material basis in heterozygous mutation in the GATA6 gene on chromosome 18q11.
Identifier: DOID:0110114
Synonyms: ASD9; atrial septal defect 9
Parent terms: is a autosomal dominant disease; is a atrial heart septal defect
